# PD226470

Organism: Homo sapiens
Source: Probes & Drugs

Targets (6):
- MEX-5: biochemical pActivity 5.12
- POLB (DNA polymerase beta): biochemical pActivity 6.95
- MAPT (microtubule associated protein tau): biochemical pActivity 5.0
- ALDH1A1 (aldehyde dehydrogenase 1 family member A1): biochemical pActivity 4.4
- KMT2A (lysine methyltransferase 2A): biochemical pActivity 4.6
- MEN1 (menin 1): biochemical pActivity 4.6
